ZNF300 (zinc finger protein 300)
Homo sapiens, ChEA3 tissue library, cervix

Content: genes co-expressed with the factor in samples of this tissue

Co-expressed genes (300):
ZBED5, ETAA1, CEP295, CCT6A3P, ZNF572, ALG10B, PTCD3, ANAPC5, FAM76B, RBM12B, ZNF195, BTAF1, ZNF248, TAF1D, VPS13A, WDR11, ZNF451, HECTD2, PRPF39, MRE11, SETD6, EPM2AIP1, PTPN4, CPSF6, VWDE,
SRSF10, TTC14, AHSA2P, CCT6A2P, NUDT13, RNPC3, SCO1, TARBP1, CREBZF, EIF3FP1, EIF4A2, ATM, RGPD8, SLC25A36, WDR35, DMXL1, SLC10A5, SPIN3, SACS, PDCD2, DMTF1, GLT8D1, KNTC1, FBXO9, TLL1,
ATR, USP34, DHX15, YTHDC2, RANBP6, PEX1, ZDBF2, METTL3, ZNF621, ZBTB26, SREK1, PTCD2, IL17RB, ANAPC4, SLC11A2, TAS2R14, MPHOSPH9, PUS7L, SNX13, CCAR1, SMIM18, ANKRD10, OTUD3, RMP64, CHML,
MRRF, ENTPD4, TAS2R15P, BRWD1, ZNF623, GNL3, GEN1, SMCHD1, RANBP2, MLH3, PDE4D, MON2, PAXBP1, ECPAS, FNBP4, SCAI, ZC3H11A, FANCB, NAA25, ZGRF1, POFUT3, PMS2P3, LETMD1, PANK3, NR2C2,
TAS2R20, BIRC6, ZBTB37, TAS2R63P, RP11-210N13.1, DDX17, ANKRD36, CCDC66, REV1, TRAF5, MARCHF6, UGGT2, PTAR1, CEP57, HSPA8P19, NKTR, TIA1, UBR5, PTPDC1, TAS2R50, ZNF207, TUT4, SF3B1, AHCTF1, ZNF655,
ZBED6, ZKSCAN8, ZFP62, LMBRD2, TPP2, MTX3, DOP1A, THOC1, RAG2, IARS1, SCML1, TRPM7, TCERG1, RP11-107K17.2, NEU3, RP11-1070B7.3, RP11-573D15.1, RGPD6, PDE10A, RP11-278C7.2, DNM1L, KATNBL1P3, ICE1, CRYZP1, DNAJC10,
PURB, C1GALT1P1, TRNT1, ANAPC1, RNF138P1, RCOR3, SFMBT1, TASOR2, CSPP1, SLC4A7, CNTF, SP7, SRD5A1, AC092881.1, ACAD11, ZSCAN12, LUC7L3, NOL8, USP24, RP11-203I2.2, HNRNPH1, SHTN1, PRP4K, AC024560.3, OR7E162P,
MCM9, FRA10AC1, FZD3, FAM185A, BLTP1, UBE2FP3, RP11-557J10.3, KDM5A, ZNF181, RBM26, PHIP, CCDC14, ITPRID2, DGKE, EXOSC2, MED23, PHOSPHO2, OSGEP, INVS, RP11-62C3.8, RANBP17, S100PBP, CNTNAP4, MPDZ, FASTKD3,
CLHC1, SLF1, RP11-192M23.1, WDR33, PCF11, WEE1, ZBTB35, TAS2R31, RP11-474L23.3, SHPRH, TRIM52, IQCB1, PRPF38B, SPICE1, GTF3C3, NR2C1, CTAGE7P, RP11-631M21.7, AC064850.4, RBM15, RLIM, USP45, RP11-114F3.5, MATR3, ERCC6L2,
MKRN2OS, SORBS2, ADAT2, TMEM161B, CLASP2, RP11-578F21.1, POLR1B, ZFAND1, USP47, U2SURP, ZBED8, SENP6, FBXO22, PARP6, SLC38A1, LARS1, CDCA7, ZNF81, RABGGTB, DDX5, UBN2, CD46, KLHDC2, LRPPRC, RP11-575G13.2,
ACKR4, PRTG, RP11-573M3.3, ZNF252P, CEP95, ASB14, WDR19, SLC35F5, MKLN1, TAS2R19, POGLUT2P1, NSMCE4A, KANSL2, NFXL1, CAPN7, XPO4, PDSS1P2, POLQ, AP000866.1, ZNF780A, ZNF398, MED17, UBE2G2, RIMKLB, ACAD8,
CBX5P1, ZSCAN9, RPEP4, LGR4, RP11-123N4.4, ARGLU1, ZNF266, TSC1, SMCO3, KHDC4, ANKRD20A8P, ZNF224, PTBP2, AC013267.1, AL356585.1, AL356585.2, MRPS25, RP11-384B12.2, RBAK, EFHC1, PPHLN1, INTS10, MTERF2, ZNF594, RRAGB
